adult dMP2 Ilp7 neuron
Drosophila melanogaster, Alliance of Genome Resources curated wild-type expression

Adult dMP2 neuron. It develops from an embryonic/larval dMP2 Ilp7 neuron (with some remodeling) and is part of the posterior cluster of Ilp7 neurons in the adult. There are two large cells that strongly express Ilp7 and four to six small cells with weak expression in the ventral part of the posterior cluster.

Identifier: FBbt:00100539
Parent terms: is a dMP2 neuron; is a adult ventral posterior Ilp7 neuron

Genes expressed here (4):
- Abd-B (Abdominal B): (adult stage, immunohistochemistry) PMID:23981656
- Ilp7 (Insulin-like peptide 7): (adult stage, immunohistochemistry) PMID:18336071; (adult stage, in situ reporter) PMID:23981656
- fru (fruitless): (adult stage, in situ reporter) PMID:23981656
- HGTX (HGTX): (adult stage, in situ reporter) PMID:23981656
